Organism: Rattus norvegicus
Source: Gene Ontology annotations
Aspect: biological process
Evidence codes: IBA biological aspect of ancestor; IDA direct assay; IEA electronic annotation; IEP expression pattern; ISO sequence orthology; ISS sequence or structural similarity

Genes annotated directly (8):
- Ifng (interferon gamma): acts upstream of or within, ISO | involved in, IEP PMID:3127329; IEA; ISO
- Jak2 (Janus kinase 2): involved in, IEA; ISO
- Ciita (class II, major histocompatibility complex, transactivator): involved in, IDA PMID:11071855; IEP PMID:11477547; IBA; ISO
- Sirt1 (sirtuin 1): involved in, ISO
- Rfx5 (regulatory factor X5): involved in, ISO
- Cdk5r1 (cyclin-dependent kinase 5 regulatory subunit 1): involved in, ISO
- Xbp1 (X-box binding protein 1): involved in, ISS; ISO
- Cd40lg (CD40 ligand): involved in, IDA PMID:18262271

Genes annotated directly: acts upstream of or within, ISO (4):
- Il10 (interleukin 10)
- Il33 (interleukin 33)
- Il4 (interleukin 4)
- Tlr4 (toll-like receptor 4)

GO term: positive regulation of MHC class II biosynthetic process
Any process that activates or increases the frequency, rate or extent of the chemical reactions and pathways resulting in the formation of MHC class II.
Identifier: GO:0045348
Synonyms: positive regulation of major histocompatibility complex class II biosynthesis; positive regulation of major histocompatibility complex class II biosynthetic process; positive regulation of MHC class II anabolism; positive regulation of MHC class II biosynthesis; positive regulation of MHC class II formation; positive regulation of MHC class II synthesis
Parent terms: is a positive regulation of macromolecule biosynthetic process; is a regulation of MHC class II biosynthetic process
Regulates: positively regulates MHC class II biosynthetic process
